whole body (part 2 of 4)
Homo sapiens, TISSUES (Jensen lab), knowledge channel; confidence from 1 to 5

The main part of an animal body especially as distinguished from limbs and head.

Identifier: BTO:0001489
Parent terms: is a animal
Child terms with annotated genes: cardiovascular system (901); embryonic structure (3928); sense organ (1685); respiratory system (2718); head (9328); connective tissue (853); gland (9946); hematopoietic system (3463); integument (2664); nervous system (8559); muscular system (1422); skeletal system (1530); viscus (7731); limb (1); trunk (990); urogenital system (9100); immune system (1743); pluripotent stem cell (60)
Aspect: BrendaTissueOBO

Genes annotated directly: confidence 4, UniProtKB-RC, continued:
EEF1AKMT3, EEF1B2, EEF1D, EEF1E1, EEF1G, EEF2, EEF2K, EEF2KMT, EEFSEC, EEPD1, EFCAB10, EFCAB11, EFCAB12, EFCAB13, EFCAB14, EFCAB3, EFCAB5, EFCAB6, EFCAB7, EFCC1, EFEMP1, EFEMP2, EFHB, EFHC1, EFHC2,
EFHD1, EFHD2, EFL1, EFNA1, EFNA2, EFNA3, EFNA5, EFNB1, EFNB2, EFNB3, EFR3A, EFS, EFTUD2, EGF, EGFL6, EGFL7, EGFLAM, EGFR, EGLN1, EGLN2, EGLN3, EGR1, EGR2, EGR3, EHBP1,
EHBP1L1, EHD1, EHD2, EHD3, EHD4, EHF, EHHADH, EHMT1, EI24, EID3, EIF1, EIF1AD, EIF1AX, EIF1AY, EIF1B, EIF2A, EIF2AK1, EIF2AK2, EIF2AK3, EIF2AK4, EIF2B1, EIF2B2, EIF2B3, EIF2B4, EIF2B5,
EIF2S1, EIF2S2, EIF2S3, EIF2S3B, EIF3A, EIF3B, EIF3C, EIF3D, EIF3E, EIF3F, EIF3G, EIF3H, EIF3I, EIF3J, EIF3K, EIF3L, EIF3M, EIF4A1, EIF4A2, EIF4A3, EIF4B, EIF4E, EIF4E2, EIF4E3, EIF4EBP1,
EIF4EBP2, EIF4EBP3, EIF4ENIF1, EIF4G1, EIF4G2, EIF4G3, EIF5, EIF5A, EIF5A2, EIF5AL1, EIF5B, EIF6, ELAC1, ELAC2, ELANE, ELAPOR1, ELAPOR2, ELAVL1, ELAVL2, ELAVL3, ELAVL4, ELF1, ELF2, ELF3, ELF5,
ELFN1, ELFN2, ELK1, ELK3, ELK4, ELL, ELL2, ELMO1, ELMO2, ELMO3, ELMOD1, ELMOD2, ELMOD3, ELOA, ELOA2, ELOB, ELOC, ELOF1, ELOVL1, ELOVL2, ELOVL3, ELOVL4, ELOVL5, ELOVL6, ELOVL7,
ELP1, ELP2, ELP3, ELP4, ELP5, ELP6, ELSPBP1, EMB, EMC1, EMC10, EMC2, EMC3, EMC4, EMC6, EMC7, EMC8, EMC9, EMCN, EMD, EME1, EME2, EMID1, EMILIN1, EMILIN2, EMILIN3,
EML1, EML2, EML3, EML4, EML5, EML6, EMP1, EMP2, EMP3, EMSY, EMX1, EMX2, EN2, ENAH, ENC1, ENDOG, ENDOU, ENDOV, ENG, ENGASE, ENHO, ENKD1, ENKUR, ENO1, ENO2,
ENO3, ENOPH1, ENOSF1, ENOX1, ENOX2, ENPEP, ENPP1, ENPP2, ENPP3, ENPP4, ENPP6, ENPP7, ENSA, ENTPD1, ENTPD2, ENTPD3, ENTPD4, ENTPD5, ENTPD6, ENTPD7, ENTPD8, ENTR1, ENTREP1, ENTREP2, ENTREP3,
ENY2, EOGT, EOMES, EP300, EP400, EPAS1, EPB41, EPB41L1, EPB41L2, EPB41L3, EPB41L5, EPB42, EPC1, EPC2, EPCAM, EPDR1, EPG5, EPHA1, EPHA10, EPHA2, EPHA4, EPHA5, EPHA6, EPHA7, EPHA8,
EPHB1, EPHB2, EPHB3, EPHB4, EPHB6, EPHX1, EPHX2, EPHX3, EPHX4, EPM2A, EPM2AIP1, EPN1, EPN2, EPN3, EPO, EPOR, EPPIN, EPPIN-WFDC6, EPPK1, EPRS1, EPS15, EPS15L1, EPS8, EPS8L2, EPS8L3,
EPX, EPYC, EQTN, ERAL1, ERAP1, ERAP2, ERAS, ERBB2, ERBB3, ERBB4, ERBIN, ERC1, ERC2, ERCC1, ERCC2, ERCC3, ERCC4, ERCC5, ERCC6L, ERCC6L2, ERCC8, ERF, ERFE, ERG, ERG28,
ERGIC1, ERGIC2, ERGIC3, ERH, ERI1, ERI2, ERI3, ERLEC1, ERLIN1, ERLIN2, ERLN, ERMAP, ERMARD, ERMN, ERMP1, ERN1, ERO1A, ERO1B, ERP27, ERP29, ERP44, ERRFI1, ERVFRD-1, ERVMER34-1, ERVW-1,
ESAM, ESCO1, ESCO2, ESD, ESF1, ESM1, ESPL1, ESPN, ESR1, ESR2, ESRP1, ESRP2, ESRRA, ESRRB, ESRRG, ESS2, ESX1, ESYT1, ESYT2, ESYT3, ETAA1, ETF1, ETFA, ETFB, ETFBKMT,
ETFDH, ETFRF1, ETHE1, ETNK1, ETNK2, ETNPPL, ETS1, ETS2, ETV1, ETV2, ETV3, ETV3L, ETV4, ETV5, ETV6, ETV7, EVA1A, EVA1B, EVA1C, EVC, EVC2, EVI2A, EVI2B, EVI5, EVI5L,
EVL, EVPL, EWSR1, EXD1, EXD2, EXD3, EXO1, EXO5, EXOC1, EXOC2, EXOC3, EXOC3-AS1, EXOC3L1, EXOC3L2, EXOC3L4, EXOC4, EXOC5, EXOC6, EXOC6B, EXOC7, EXOC8, EXOG, EXOSC1, EXOSC10, EXOSC2,
EXOSC3, EXOSC4, EXOSC6, EXOSC7, EXOSC8, EXOSC9, EXPH5, EXT1, EXT2, EXTL1, EXTL2, EXTL3, EYA1, EYA2, EYA3, EYA4, EZH1, EZH2, EZHIP, EZR, F10, F11, F11R, F12, F13A1,
F13B, F2, F2R, F2RL1, F2RL2, F2RL3, F3, F5, F5H8K0_HUMAN, F7, F8, F8A3, F8WBD0_HUMAN, F8WCA3_HUMAN, F9, FA2H, FAABTP, FAAH, FAAH2, FAAP100, FAAP20, FAAP24, FABP1, FABP2, FABP3,
FABP4, FABP5, FABP6, FABP7, FADD, FADS1, FADS2, FADS3, FADS6, FAF1, FAF2, FAH, FAHD1, FAHD2A, FAHD2B, FAIM, FAIM2, FAM107A, FAM107B, FAM110A, FAM110B, FAM111A, FAM114A1, FAM114A2, FAM120A,
FAM120B, FAM120C, FAM131A, FAM131B, FAM133B, FAM13A, FAM13B, FAM151A, FAM156A, FAM156B, FAM161A, FAM162A, FAM162B, FAM163A, FAM168B, FAM169A, FAM170A, FAM171A1, FAM171B, FAM174A, FAM174B, FAM174C, FAM180B, FAM184A, FAM185A,
FAM186B, FAM187B, FAM193B, FAM194C, FAM209A, FAM209B, FAM20A, FAM20B, FAM20C, FAM220A, FAM222B, FAM234A, FAM234B, FAM241A, FAM241B, FAM24B, FAM32A, FAM3A, FAM3B, FAM3C, FAM3D, FAM50A, FAM50B, FAM53A, FAM76A,
FAM76B, FAM81B, FAM86B1, FAM86C1P, FAM89B, FAM8A1, FAM90A1, FAM9B, FAM9C, FAN1, FANCA, FANCB, FANCC, FANCD2, FANCE, FANCF, FANCG, FANCI, FANCL, FANCM, FANK1, FAP, FAR1, FAR2, FARP1,
FARP2, FARS2, FARSA, FARSB, FAS, FASLG, FASN, FASTK, FASTKD1, FASTKD2, FASTKD3, FASTKD4, FASTKD5, FAT1, FAT2, FAT3, FAT4, FATE1, FAU, FAXC, FAXDC2, FBF1, FBH1, FBL, FBLIM1,
FBLN1, FBLN2, FBLN5, FBLN7, FBN1, FBN2, FBN3, FBP1, FBP2, FBRSL1, FBXL12, FBXL14, FBXL15, FBXL16, FBXL19, FBXL2, FBXL20, FBXL22, FBXL3, FBXL4, FBXL5, FBXL6, FBXL7, FBXO11, FBXO15,
FBXO17, FBXO2, FBXO21, FBXO22, FBXO24, FBXO25, FBXO27, FBXO3, FBXO30, FBXO31, FBXO32, FBXO33, FBXO34, FBXO38, FBXO39, FBXO4, FBXO40, FBXO44, FBXO5, FBXO6, FBXO7, FBXO8, FBXO9, FBXW11, FBXW2,
FBXW4, FBXW5, FBXW7, FBXW8, FBXW9, FCAMR, FCER1A, FCER1G, FCER2, FCGBP, FCGR1BP, FCGR2A, FCGR2B, FCGR3A, FCGR3B, FCGRT, FCHO1, FCHO2, FCMR, FCN1, FCN2, FCN3, FCRL1, FCRL2, FCRL3,
FCRL4, FCRL5, FCRL6, FCRLA, FCRLB, FCSK, FDCSP, FDFT1, FDPS, FDX1, FDX2, FDXACB1, FDXR, FECH, FEM1A, FEM1B, FEM1C, FEN1, FER, FER1L6, FERMT1, FERMT2, FERMT3, FERRY3, FES,
FETUB, FEV, FEZ1, FEZ2, FEZF1, FEZF2, FFAR3, FGA, FGB, FGD1, FGD2, FGD3, FGD4, FGD5, FGD6, FGF1, FGF10, FGF11, FGF12, FGF13, FGF14, FGF17, FGF18, FGF19, FGF2,
FGF20, FGF21, FGF22, FGF3, FGF5, FGF7, FGF8, FGF9, FGFBP1, FGFBP2, FGFBP3, FGFR1, FGFR1OP2, FGFR2, FGFR3, FGFR4, FGFRL1, FGG, FGGY, FGL1, FGL2, FGR, FH, FHIP1B, FHIT,
FHL1, FHL2, FHL3, FHL5, FHOD1, FHOD3, FIBCD1, FIBIN, FIBP, FICD, FIG4, FIGLA, FIGN, FIGNL1, FILIP1, FILIP1L, FIMP1, FIP1L1, FIS1, FITM1, FITM2, FIZ1, FJX1, FKBP10, FKBP11,
FKBP14, FKBP15, FKBP1A, FKBP1B, FKBP2, FKBP3, FKBP4, FKBP5, FKBP7, FKBP8, FKBP9, FKBPL, FKRP, FKTN, FLACC1, FLAD1, FLCN, FLG, FLG2, FLI1, FLII, FLNA, FLNB, FLNC, FLOT2,
FLRT1, FLRT2, FLRT3, FLT1, FLT3, FLT3LG, FLT4, FLVCR1, FLVCR2, FLYWCH1, FLYWCH2, FMC1, FMN1, FMN2, FMNL1, FMNL2, FMNL3, FMO1, FMO2, FMO3, FMO4, FMO5, FMOD, FMR1, FMR1NB,
FN1, FN3K, FN3KRP, FNBP1, FNBP1L, FNBP4, FNDC1, FNDC11, FNDC3A, FNDC3B, FNDC4, FNDC5, FNDC7, FNDC8, FNDC9, FNIP1, FNIP2, FNTA, FNTB, FOCAD, FOLH1, FOLR1, FOLR2, FOLR3, FOS,
FOSB, FOSL1, FOSL2, FOXA1, FOXA2, FOXA3, FOXB1, FOXD4, FOXD4L1, FOXE1, FOXE3, FOXF1, FOXF2, FOXG1, FOXI1, FOXI2, FOXJ1, FOXJ2, FOXJ3, FOXK1, FOXK2, FOXL2, FOXM1, FOXN1, FOXN2,
FOXN3, FOXN4, FOXO1, FOXO3, FOXO4, FOXP1, FOXP2, FOXP4, FOXQ1, FOXR1, FOXR2, FOXRED1, FOXRED2, FOXS1, FPGS, FPGT, FPGT-TNNI3K, FPR1, FPR2, FPR3, FRA10AC1, FRAS1, FRAT1, FRAT2, FREM1,
FREM2, FRK, FRMD1, FRMD3, FRMD4A, FRMD4B, FRMD5, FRMD6, FRMD8, FRMPD1, FRMPD2, FRMPD3, FRMPD4, FRS2, FRS3, FRY, FRYL, FRZB, FSAF1, FSBP, FSCB, FSCN1, FSCN3, FSD1, FSHR,
FST, FSTL1, FSTL3, FSTL4, FSTL5, FTCD, FTH1, FTHL17, FTL, FTMT, FTO, FTSJ1, FTSJ3, FUBP1, FUBP3, FUCA1, FUCA2, FUNDC1, FUNDC2, FUOM, FURIN, FUS, FUT1, FUT3, FUT4,
FUT5, FUT6, FUT7, FUT8, FUT9, FUZ, FXN, FXR1, FXR2, FXYD1, FXYD2, FXYD3, FXYD4, FXYD5, FXYD6, FXYD7, FYB1, FYCO1, FYN, FYRD1, FYTTD1, FZD1, FZD10, FZD2, FZD3,
FZD4, FZD5, FZD6, FZD7, FZR1, G0S2, G2E3, G3BP1, G3BP2, G6PC1, G6PC2, G6PC3, G6PD, GAA, GAB1, GAB2, GAB3, GABARAP, GABARAPL1, GABARAPL2, GABBR2, GABPB1, GABPB2, GABRA1, GABRA2,
GABRA3, GABRA4, GABRA5, GABRA6, GABRB1, GABRB2, GABRB3, GABRD, GABRE, GABRG1, GABRG2, GABRG3, GABRP, GABRR1, GABRR2, GAD1, GAD2, GADD45A, GADD45B, GADD45G, GADD45GIP1, GADL1, GAGE2D, GAK, GAL,
GAL3ST1, GAL3ST2, GAL3ST3, GAL3ST4, GALC, GALE, GALK1, GALK2, GALM, GALNS, GALNT1, GALNT10, GALNT11, GALNT12, GALNT13, GALNT14, GALNT15, GALNT16, GALNT17, GALNT18, GALNT2, GALNT3, GALNT4, GALNT5, GALNT6,
GALNT7, GALNT8, GALNT9, GALNTL5, GALNTL6, GALR1, GALR2, GALR3, GALT, GAMT, GAN, GANAB, GANC, GAP43, GAPDH, GAPDHS, GAPT, GAPVD1, GAR1, GAREM1, GAREM2, GARIN2, GARIN3, GARIN4, GARNL3,
GARS1, GART, GAS1, GAS2, GAS2L1, GAS2L3, GAS6, GAS7, GASK1A, GASK1B, GAST, GATA1, GATA2, GATA3, GATA4, GATA6, GATAD1, GATAD2A, GATAD2B, GATB, GATC, GATD1, GATD3, GATM, GBA1,
GBA2, GBE1, GBF1, GBGT1, GBP1, GBP2, GBP3, GBP4, GBP5, GBP6, GBP7, GBX2, GC, GCA, GCAT, GCC1, GCC2, GCDH, GCFC2, GCG, GCGR, GCH1, GCHFR, GCK, GCKR,
GCLC, GCLM, GCM1, GCM2, GCN1, GCNA, GCNT1, GCNT2, GCNT3, GCNT7, GCSH, GDA, GDAP1, GDAP2, GDE1, GDF11, GDF15, GDF3, GDF5, GDF5-AS1, GDF6, GDF7, GDI1, GDI2, GDNF,
GDPD1, GDPD2, GDPD3, GDPD5, GDPGP1, GEM, GEMIN2, GEMIN4, GEMIN5, GEMIN6, GEMIN7, GEMIN8, GEN1, GET1, GET3, GET4, GFAP, GFER, GFI1, GFI1B, GFM1, GFM2, GFOD1, GFOD2, GFPT1,
GFPT2, GFRA1, GFRA2, GFRA3, GFRA4, GFUS, GGA1, GGA2, GGA3, GGACT, GGCT, GGCX, GGH, GGN, GGNBP2, GGPS1, GGT1, GGT2P, GGT5, GGT6, GGT7, GGTLC1, GGTLC2, GH1, GH2,
GHDC, GHITM, GHR, GHRHR, GHRL, GHSR, GID8, GIGYF1, GIGYF2, GIMAP1, GIMAP2, GIMAP4, GIMAP5, GIMAP6, GIMAP7, GIMAP8, GIN1, GINM1, GINS1, GINS2, GINS3, GINS4, GIPC1, GIPC2, GIPR,
GIT1, GIT2, GJA1, GJA3, GJA4, GJA5, GJA9, GJB1, GJB2, GJB3, GJB4, GJB5, GJB6, GJB7, GJC1, GJC2, GJC3, GJD3, GK, GK2, GK5, GKAP1, GKN1, GKN2, GLA,
GLB1, GLB1L, GLB1L2, GLB1L3, GLCCI1, GLCE, GLDC, GLDN, GLE1, GLG1, GLI1, GLI3, GLI4, GLIPR1, GLIPR1L1, GLIPR1L2, GLIPR2, GLIS1, GLIS2, GLIS3, GLMN, GLMP, GLO1, GLOD4, GLP1R,
GLP2R, GLRA2, GLRA3, GLRB, GLRX, GLRX2, GLRX3, GLRX5, GLS, GLS2, GLT1D1, GLT8D1, GLT8D2, GLTP, GLTPD2, GLUD1, GLUD2, GLUL, GLYAT, GLYATL1, GLYATL2, GLYCTK, GLYR1, GM2A, GMCL1,
GMDS, GMEB1, GMEB2, GMFB, GMFG, GMIP, GML, GMNN, GMPPA, GMPPB, GMPR, GMPR2, GMPS, GNA11, GNA12, GNA13, GNA14, GNA15, GNAI1, GNAI2, GNAI3, GNAL, GNAO1, GNAQ, GNAS,
GNAT1, GNAT2, GNAZ, GNB1, GNB1L, GNB2, GNB3, GNB4, GNB5, GNE, GNG10, GNG11, GNG12, GNG13, GNG2, GNG3, GNG4, GNG5, GNG7, GNGT1, GNGT2, GNL2, GNL3, GNL3L, GNLY,
GNMT, GNPAT, GNPDA1, GNPDA2, GNPNAT1, GNPTAB, GNPTG, GNRH1, GNRHR, GNRHR2, GNS, GOLGA1, GOLGA2, GOLGA3, GOLGA4, GOLGA5, GOLGA6A, GOLGA7, GOLGA7B, GOLGA8A, GOLGA8B, GOLGA8F, GOLGA8G, GOLGB1, GOLIM4,
GOLM1, GOLM2, GOLPH3, GOLPH3L, GOLT1B, GON4L, GOPC, GORAB, GORASP1, GORASP2, GOSR1, GOSR2, GOT1, GOT1L1, GOT2, GP1BA, GP1BB, GP2, GP5, GP9, GPA33, GPAA1, GPAM, GPAT2, GPAT3,
GPAT4, GPATCH1, GPATCH11, GPATCH2, GPATCH3, GPATCH4, GPATCH8, GPBAR1, GPBP1, GPBP1L1, GPC1, GPC2, GPC3, GPC4, GPC5, GPC6, GPCPD1, GPD1, GPD1L, GPD2, GPER1, GPHA2, GPHN, GPI, GPIHBP1,
GPKOW, GPLD1, GPM6A, GPM6B, GPN1, GPN2, GPN3, GPNMB, GPR107, GPR108, GPR12, GPR132, GPR135, GPR137, GPR137B, GPR139, GPR143, GPR146, GPR148, GPR15, GPR152, GPR153, GPR155, GPR156, GPR157,
GPR158, GPR160, GPR161, GPR162, GPR17, GPR171, GPR173, GPR174, GPR176, GPR179, GPR18, GPR180, GPR183, GPR20, GPR21, GPR25, GPR26, GPR27, GPR3, GPR31, GPR34, GPR35, GPR37, GPR37L1, GPR39,
GPR4, GPR50, GPR55, GPR6, GPR61, GPR62, GPR63, GPR65, GPR68, GPR75, GPR82, GPR83, GPR84, GPR85, GPR87, GPR88, GPRASP1, GPRASP2, GPRASP3, GPRC5A, GPRC5B, GPRC5C, GPRC5D, GPRC6A, GPRIN1,
GPS1, GPS2, GPSM1, GPSM2, GPSM3, GPT, GPT2, GPX1, GPX2, GPX3, GPX4, GPX5, GPX7, GPX8, GRAMD1A, GRAMD1B, GRAMD1C, GRAMD2A, GRAMD2B, GRAMD4, GRAP, GRAP2, GRB10, GRB14, GRB2,
GRB7, GREB1, GREB1L, GREM1, GREM2, GRHL1, GRHL2, GRHL3, GRHPR, GRIA1, GRIA2, GRIA3, GRIA4, GRID1, GRID2, GRID2IP, GRIK1, GRIK2, GRIK3, GRIK4, GRIK5, GRIN1, GRIN2A, GRIN2B, GRIN2C,
GRIN2D, GRIN3A, GRINA, GRIP1, GRIPAP1, GRK1, GRK2, GRK3, GRK4, GRK5, GRK6, GRK7, GRM1, GRM2, GRM3, GRM4, GRM5, GRM7, GRM8, GRN, GRP, GRPEL1, GRPEL2, GRPR, GRSF1,
GRTP1, GRWD1, GSAP, GSC, GSDMA, GSDMB, GSDMC, GSDMD, GSDME, GSG1, GSG1L, GSK3A, GSK3B, GSKIP, GSN, GSPT1, GSPT2, GSR, GSS, GSTA1, GSTA2, GSTA3, GSTA4, GSTCD, GSTK1,
GSTM1, GSTM2, GSTM3, GSTM4, GSTM5, GSTO1, GSTO2, GSTP1, GSTT1, GSTT2, GSTT2B, GSTZ1, GSX1, GSX2, GTF2A1, GTF2A1L, GTF2A2, GTF2B, GTF2E2, GTF2F1, GTF2F2, GTF2H1, GTF2H2, GTF2H2C, GTF2H3,
GTF2H5, GTF2I, GTF2IRD2, GTF2IRD2B, GTF3A, GTF3C1, GTF3C2, GTF3C3, GTF3C4, GTF3C5, GTF3C6, GTPBP1, GTPBP10, GTPBP2, GTPBP3, GTPBP4, GTPBP6, GTPBP8, GTSE1, GTSF1, GTSF1L, GUCA1A, GUCA1C, GUCA2A, GUCA2B,
GUCY1A1, GUCY1B1, GUCY2C, GUCY2D, GUCY2F, GUF1, GUK1, GULP1, GUSB, GXYLT1, GYG1, GYG2, GYPA, GYPB, GYPC, GYPE, GYS1, GYS2, GZF1, GZMA, GZMB, GZMH, GZMK, GZMM, H0Y2Z6_HUMAN,
H0YGG7_HUMAN, H0YN99_HUMAN, H0YNI0_HUMAN, H1-0, H1-1, H1-10, H1-2, H1-3, H1-4, H1-5, H1-7, H1-8, H2AC1, H2AC11, H2AC12, H2AC13, H2AC15, H2AC16, H2AC17, H2AC18, H2AC20, H2AC25, H2AC4, H2AC6, H2AC7,
H2AC8, H2AJ, H2AX, H2AZ1, H2AZ2, H2BC1, H2BC10, H2BC11, H2BC12, H2BC13, H2BC14, H2BC15, H2BC18, H2BC26, H2BC4, H2BC5, H2BC6, H2BC7, H2BC8, H2BC9, H2BW1, H3-3A, H3-3B, H3-4, H3-5,
H3BM72_HUMAN, H3BML4_HUMAN, H3BMM0_HUMAN, H3BN98_HUMAN, H3BPM9_HUMAN, H3BPX4_HUMAN, H3BQ75_HUMAN, H3BT92_HUMAN, H3C1, H3C10, H3C11, H3C12, H3C2, H3C3, H3C4, H3C6, H3C7, H3C8, H4C1, H4C11, H4C12, H4C13, H4C14, H4C15, H4C16,
H4C2, H4C3, H4C4, H4C5, H4C6, H4C8, H4C9, H6PD, H7BYR5_HUMAN, HAAO, HABP2, HABP4, HACD1, HACD2, HACD3, HACD4, HACE1, HACL1, HACL2, HADH, HADHA, HADHB, HAGH, HAGHL, HAL,
HAMP, HAND1, HAND2, HAO1, HAO2, HAP1, HAPLN1, HAPLN2, HAPLN3, HARBI1, HARS1, HARS2, HAS1, HAS2, HAS3, HASPIN, HAT1, HAUS1, HAUS2, HAUS3, HAUS4, HAUS5, HAUS6, HAUS7, HAUS8,
HAVCR1, HAVCR2, HAX1, HBA1, HBA2, HBB, HBD, HBE1, HBEGF, HBG1, HBG2, HBM, HBP1, HBQ1, HBS1L, HBZ, HCAR1, HCAR2, HCAR3, HCCS, HCFC1, HCFC1R1, HCFC2, HCK, HCLS1,
HCN1, HCN2, HCN3, HCN4, HCRTR1, HCST, HDAC1, HDAC10, HDAC11, HDAC2, HDAC3, HDAC4, HDAC5, HDAC6, HDAC7, HDAC8, HDAC9, HDDC2, HDDC3, HDGF, HDGFL2, HDHD2, HDHD3, HDHD5, HDLBP,
HDX, HEATR1, HEATR5B, HEATR6, HEATR9, HEBP1, HEBP2, HECA, HECTD1, HECTD2, HECTD3, HECTD4, HECW1, HECW2, HEG1, HELB, HELLS, HELQ, HELZ, HELZ2, HEMGN, HEMK1, HEMK2, HENMT1, HEPACAM,
HEPACAM2, HEPH, HEPN1, HERC1, HERC3, HERC4, HERC5, HERC6, HERPUD1, HERPUD2, HES1, HES2, HES4, HES6, HEXA, HEXB, HEXD, HEXIM1, HEXIM2, HEY1, HEY2, HEYL, HFE, HFM1, HGD,
HGF, HGFAC, HGS, HGSNAT, HHAT, HHATL, HHEX, HHIP, HHIPL1, HHIPL2, HHLA2, HIBADH, HIBCH, HIC1, HIC2, HID1, HIF1A, HIF1AN, HIF3A, HIGD1A, HIGD1B, HIGD2A, HIGD2B, HIKESHI, HILPDA,
HINFP, HINT1, HINT2, HINT3, HIP1R, HIPK1, HIPK2, HIPK4, HIRA, HIRIP3, HIVEP1, HIVEP2, HIVEP3, HK1, HK2, HK3, HKDC1, HLA-A, HLA-B, HLA-C, HLA-DRB1, HLA-DRB5, HLA-G, HLCS, HLF,
HLTF, HLX, HM13, HMBOX1, HMCES, HMCN2, HMG20A, HMG20B, HMGA1, HMGA2, HMGB1, HMGB2, HMGB3, HMGB4, HMGCL, HMGCLL1, HMGCR, HMGCS1, HMGCS2, HMGN1, HMGN2, HMGN3, HMGN4, HMGN5, HMGXB3,
HMGXB4, HMMR, HMOX1, HMOX2, HMX1, HMX2, HNF1A, HNF1B, HNF4A, HNF4G, HNMT, HNRNPA0, HNRNPA1, HNRNPA1L2, HNRNPA2B1, HNRNPA3, HNRNPAB, HNRNPC, HNRNPD, HNRNPDL, HNRNPF, HNRNPH1, HNRNPH2, HNRNPH3, HNRNPK,
HNRNPL, HNRNPLL, HNRNPM, HNRNPR, HNRNPU, HNRNPUL1, HOGA1, HOMER1, HOMER2, HOMER3, HOMEZ, HOOK1, HOOK2, HOOK3, HOPX, HORMAD1, HORMAD2, HOXA1, HOXA10, HOXA11, HOXA3, HOXA5, HOXA7, HOXA9, HOXB13,
HOXB2, HOXB3, HOXB4, HOXB5, HOXB6, HOXB7, HOXB8, HOXB9, HOXC10, HOXC11, HOXC13, HOXC6, HOXC8, HOXC9, HOXD1, HOXD10, HOXD3, HOXD4, HOXD8, HOXD9, HP, HP1BP3, HPCA, HPCAL1, HPCAL4,
HPD, HPDL, HPF1, HPGD, HPGDS, HPN, HPRT1, HPS1, HPS3, HPS4, HPS5, HPS6, HPSE, HPSE2, HPX, HR, HRAS, HRC, HRG, HRH1, HRH2, HRH3, HRH4, HRNR, HS1BP3,
HS2ST1, HS3ST1, HS3ST2, HS3ST3A1, HS3ST3B1, HS3ST4, HS3ST5, HS6ST1, HS6ST2, HS6ST3, HSBP1, HSCB, HSD11B1, HSD11B1L, HSD11B2, HSD17B1, HSD17B10, HSD17B11, HSD17B12, HSD17B13, HSD17B14, HSD17B2, HSD17B3, HSD17B4, HSD17B6,
HSD17B7, HSD3B1, HSD3B2, HSD3B7, HSDL1, HSDL2, HSF1, HSF2, HSF2BP, HSF4, HSF5, HSFX1, HSFX2, HSFY1, HSFY2, HSH2D, HSP90AA1, HSP90AB1, HSP90B1, HSPA12A, HSPA12B, HSPA13, HSPA14, HSPA2, HSPA4,
HSPA4L, HSPA5, HSPA6, HSPA8, HSPA9, HSPB1, HSPB2-C11orf52, HSPB3, HSPB6, HSPB7, HSPB8, HSPB9, HSPBAP1, HSPBP1, HSPD1, HSPE1, HSPG2, HSPH1, HTATIP2, HTATSF1, HTN1, HTN3, HTR1A, HTR1B, HTR1D,
HTR1E, HTR1F, HTR2A, HTR2B, HTR2C, HTR3A, HTR3B, HTR3C, HTR4, HTR5A, HTR6, HTR7, HTRA1, HTRA2, HTRA3, HTRA4, HTT, HUS1, HUS1B, HUWE1, HVCN1, HYAL2, HYAL4, HYCC1, HYCC2,
HYDIN, HYI, HYKK, HYLS1, HYOU1, HYPK, I3L0E3_HUMAN, I3L0M8_HUMAN, I3L1I5_HUMAN, I6L893_HUMAN, IAH1, IAPP, IARS1, IARS2, IBA57, IBTK, ICA1, ICAM1, ICAM2, ICAM3, ICAM4, ICAM5, ICE1, ICE2, ICMT,
ICOS, ICOSLG, ID1, ID2, ID3, ID4, IDE, IDH1, IDH2, IDH3A, IDH3B, IDH3G, IDI1, IDI2, IDNK, IDO1, IDO2, IDS, IDUA, IER2, IER3, IER3IP1, IFFO1, IFFO2, IFI16,
IFI27, IFI27L1, IFI27L2, IFI30, IFI35, IFI44, IFI44L, IFI6, IFIH1, IFIT1, IFIT3, IFIT5, IFITM1, IFITM10, IFITM2, IFITM3, IFNA1, IFNA13, IFNA17, IFNA2, IFNA21, IFNA4, IFNA5, IFNA7, IFNAR1,
IFNAR2, IFNG, IFNGR1, IFNGR2, IFNL2, IFNL3, IFNLR1, IFNW1, IFRD1, IFRD2, IFT122, IFT140, IFT172, IFT20, IFT22, IFT25, IFT27, IFT38, IFT43, IFT46, IFT54, IFT56, IFT57, IFT70A, IFT70B,
IFT74, IFT80, IFT81, IFT88, IGBP1, IGDCC3, IGDCC4, IGF1, IGF1R, IGF2, IGF2BP2, IGF2BP3, IGF2R, IGFALS, IGFBP1, IGFBP2, IGFBP3, IGFBP4, IGFBP5, IGFBP6, IGFBP7, IGFBPL1, IGFLR1, IGFN1, IGHMBP2,
IGLL1, IGSF1, IGSF10, IGSF11, IGSF21, IGSF3, IGSF6, IGSF8, IGSF9, IGSF9B, IHH, IHO1, IK, IKBIP, IKBKB, IKBKG, IKZF1, IKZF2, IKZF3, IKZF4, IKZF5, IL10, IL10RA, IL10RB, IL11,
IL11RA, IL12B, IL12RB1, IL12RB2, IL13, IL13RA1, IL13RA2, IL15, IL15RA, IL16, IL17A, IL17C, IL17D, IL17F, IL17RA, IL17RB, IL17RC, IL17RD, IL17RE, IL18, IL18BP, IL18R1, IL18RAP, IL1A, IL1B,
IL1R1, IL1R2, IL1RAP, IL1RAPL1, IL1RAPL2, IL1RN, IL2, IL20, IL20RA, IL20RB, IL21R, IL22, IL22RA1, IL22RA2, IL23A, IL23R, IL24, IL25, IL27, IL27RA, IL2RB, IL2RG, IL31, IL32, IL33,
IL33R, IL34, IL36A, IL36B, IL36G, IL36RN, IL37, IL38, IL3RA, IL4, IL4I1, IL4R, IL5RA, IL6, IL6R, IL6ST, IL7, IL7R, IL9, ILDR1, ILF2, ILF3, ILK, ILKAP, ILRUN,
IMMP1L, IMMP2L, IMMT, IMP3, IMP4, IMPA1, IMPA2, IMPACT, IMPDH1, IMPDH2, IMPG1, INA, INCA1, INCENP, INF2, ING1, ING2, ING3, ING4, ING5, INHA, INHBA, INHBB, INHBC, INHBE,
INIP, INKA1, INMT, INO80, INO80B, INO80C, INO80Cp, INO80D, INO80E, INPP1, INPP4A, INPP4B, INPP5A, INPP5B, INPP5D, INPP5E, INPP5F, INPP5J, INPP5K, INPPL1, INS, INSC, INSIG1, INSIG2, INSL3,
INSL4, INSL5, INSL6, INSM2, INSR, INSRR, INTS1, INTS10, INTS11, INTS12, INTS13, INTS2, INTS3, INTS4, INTS5, INTS6, INTS7, INTS8, INTS9, INTU, INVS, IP6K1, IP6K2, IP6K3, IPCEF1,
IPMK, IPO11, IPO13, IPO4, IPO5, IPO7, IPO8, IPO9, IPPK, IQCB1, IQCE, IQCN, IQGAP1, IQGAP2, IQGAP3, IQSEC1, IQSEC2, IQSEC3, IQUB, IRAG1, IRAG2, IRAK1, IRAK1BP1, IRAK2, IRAK3,
IRAK4, IREB2, IRF1, IRF2, IRF2BP1, IRF2BP2, IRF2BPL, IRF3, IRF4, IRF5, IRF6, IRF7, IRF8, IRF9, IRGC, IRGQ, IRS1, IRS2, IRS4, IRX1, IRX2, IRX2-DT, IRX3, IRX4, IRX6,
ISCA1, ISCA2, ISCU, ISG15, ISG20, ISG20L2, ISL1, ISL2, ISLR, ISLR2, ISM1, ISM2, ISOC1, ISOC2, IST1, ISY1, ISY1-RAB43, ISYNA1, ITCH, ITFG1, ITFG2, ITGA1, ITGA11, ITGA2, ITGA2B,
ITGA3, ITGA4, ITGA5, ITGA6, ITGA7, ITGA9, ITGAD, ITGAE, ITGAL, ITGAM, ITGAV, ITGAX, ITGB1, ITGB1BP1, ITGB1BP2, ITGB2, ITGB3, ITGB3BP, ITGB4, ITGB5, ITGB6, ITGB7, ITGB8, ITGBL1, ITIH1,
ITIH2, ITIH3, ITIH4, ITIH5, ITK, ITLN1, ITLN2, ITM2A, ITM2B, ITM2C, ITPA, ITPK1, ITPKA, ITPKB, ITPKC, ITPR1, ITPR2, ITPR3, ITPRID2, ITPRIP, ITPRIPL1, ITPRIPL2, ITSN1, ITSN2, IVD,
IVL, IVNS1ABP, IWS1, IYD, IZUMO1, IZUMO2, IZUMO4, J3KTN4_HUMAN, J3QL51_HUMAN, JADE1, JADE2, JADE3, JAG1, JAG2, JAGN1, JAK1, JAK2, JAK3, JAKMIP1, JAKMIP2, JAKMIP3, JAM2, JAM3, JAML, JARID2,
JAZF1, JCAD, JCHAIN, JDP2, JHY, JKAMP, JMJD1C, JMJD6, JMJD7, JMJD8, JMY, JOSD1, JOSD2, JPH2, JPH3, JPH4, JPT1, JPT2, JRKL, JSRP1, JTB, JUN, JUNB, JUND, JUP,
KALRN, KANK1, KANK2, KANK4, KANSL1, KANSL1L, KANSL2, KANSL3, KARS1, KASH5, KAT14, KAT2A, KAT2B, KAT5, KAT6A, KAT6B, KAT7, KAT8, KATNA1, KATNAL1, KATNAL2, KATNB1, KATNBL1, KATNIP, KAZALD1,
KAZN, KBTBD8, KCMF1, KCNA1, KCNA10, KCNA2, KCNA3, KCNA4, KCNA5, KCNA6, KCNA7, KCNAB1, KCNAB2, KCNAB3, KCNB1, KCNB2, KCNC2, KCNC3, KCNC4, KCND1, KCND2, KCND3, KCNE1, KCNE2, KCNE3,
KCNE4, KCNE5, KCNF1, KCNG1, KCNG3, KCNG4, KCNH1, KCNH2, KCNH3, KCNH4, KCNH5, KCNH6, KCNH7, KCNH8, KCNIP1, KCNIP2, KCNIP3, KCNIP4, KCNJ1, KCNJ10, KCNJ11, KCNJ12, KCNJ13, KCNJ14, KCNJ15,
KCNJ16, KCNJ2, KCNJ3, KCNJ4, KCNJ5, KCNJ5-AS1, KCNJ6, KCNJ8, KCNK1, KCNK10, KCNK12, KCNK13, KCNK15, KCNK16, KCNK17, KCNK18, KCNK2, KCNK3, KCNK4, KCNK5, KCNK6, KCNK7, KCNK9, KCNMA1, KCNMB1,
KCNMB2, KCNMB3, KCNMB4, KCNN2, KCNN3, KCNN4, KCNQ1, KCNQ2, KCNQ3, KCNQ4, KCNQ5, KCNRG, KCNS1, KCNS2, KCNS3, KCNT1, KCNT2, KCNV1, KCNV2, KCTD1, KCTD10, KCTD12, KCTD13, KCTD14, KCTD15,
KCTD16, KCTD17, KCTD18, KCTD19, KCTD2, KCTD20, KCTD21, KCTD3, KCTD4, KCTD5, KCTD6, KCTD7, KCTD8, KCTD9, KDELR1, KDELR2, KDELR3, KDF1, KDM1A, KDM1B, KDM2A, KDM2B, KDM3A, KDM3B, KDM4A,
KDM4B, KDM4C, KDM4D, KDM5A, KDM5C, KDM5D, KDM6A, KDM6B, KDM7A, KDM8, KDR, KDSR, KEAP1, KEL, KERA, KGD4, KHDC1, KHDC3L, KHDC4, KHDRBS1, KHDRBS2, KHDRBS3, KHK, KHNYN, KHSRP,
KIAA0232, KIAA0319, KIAA0319L, KIAA0513, KIAA0586, KIAA0753, KIAA1191, KIAA1217, KIAA1549, KIAA1549L, KIAA1586, KIAA2013, KICS2, KIDINS220, KIF11, KIF12, KIF13A, KIF13B, KIF14, KIF15, KIF16B, KIF17, KIF18A, KIF18B, KIF19,
KIF1A, KIF1B, KIF1C, KIF20A, KIF20B, KIF21A, KIF21B, KIF22, KIF23, KIF24, KIF26A, KIF26B, KIF27, KIF2A, KIF2B, KIF2C, KIF3A, KIF3B, KIF3C, KIF4A, KIF5A, KIF5B, KIF6, KIF7, KIF9,
KIFAP3, KIFBP, KIFC2, KIFC3, KIN, KIR2DL1, KIR2DL3, KIR2DL4, KIR3DL1, KIR3DX1, KIRREL1, KIRREL2, KIRREL3, KISS1, KISS1R, KIT, KITLG, KL, KLB, KLC1, KLC2, KLC3, KLC4, KLF1, KLF10,
KLF11, KLF12, KLF13, KLF15, KLF16, KLF17, KLF2, KLF3, KLF4, KLF5, KLF6, KLF7, KLF8, KLF9, KLHDC1, KLHDC10, KLHDC2, KLHDC3, KLHDC7A, KLHDC8B, KLHL1, KLHL10, KLHL12, KLHL13, KLHL14,
KLHL15, KLHL2, KLHL20, KLHL21, KLHL22, KLHL24, KLHL25, KLHL27, KLHL3, KLHL31, KLHL34, KLHL36, KLHL4, KLHL40, KLHL41, KLHL42, KLHL5, KLHL6, KLHL7, KLHL8, KLHL9, KLK1, KLK10, KLK11, KLK13,
KLK14, KLK15, KLK2, KLK3, KLK5, KLK6, KLK7, KLK8, KLKB1, KLRC1, KLRC2, KLRC4, KLRD1, KLRF1, KLRG1, KLRG2, KLRK1, KMT2A, KMT2C, KMT2D, KMT2E, KMT5A, KMT5B, KMT5C, KNCN,
KNDC1, KNG1, KNL1, KNOP1, KNSTRN, KNTC1, KPLCE, KPNA1, KPNA2, KPNA3, KPNA4, KPNA5, KPNA6, KPNB1, KPTN, KRABD1, KRABD2, KRABD4, KRABD5, KRAS, KRCC1, KREMEN1, KREMEN2, KRI1, KRIT1,
KRR1, KRT1, KRT10, KRT10-AS1, KRT12, KRT13, KRT14, KRT15, KRT16, KRT17, KRT18, KRT19, KRT2, KRT20, KRT222, KRT23, KRT24, KRT3, KRT31, KRT32, KRT33A, KRT33B, KRT34, KRT35, KRT38,
KRT39, KRT4, KRT40, KRT5, KRT6A, KRT6B, KRT6C, KRT7, KRT71, KRT72, KRT73, KRT74, KRT75, KRT76, KRT78, KRT79, KRT8, KRT80, KRT81, KRT83, KRT84, KRT9, KRTAP1-1, KRTAP1-3, KRTAP1-5,
KRTAP10-1, KRTAP10-10, KRTAP10-11, KRTAP10-12, KRTAP10-2, KRTAP10-3, KRTAP10-4, KRTAP10-5, KRTAP10-6, KRTAP10-7, KRTAP10-8, KRTAP10-9, KRTAP11-1, KRTAP12-1, KRTAP12-2, KRTAP12-3, KRTAP12-4, KRTAP13-1, KRTAP13-2, KRTAP13-3, KRTAP13-4, KRTAP15-1, KRTAP17-1, KRTAP19-1, KRTAP19-2,
KRTAP19-3, KRTAP19-4, KRTAP19-5, KRTAP19-6, KRTAP19-7, KRTAP19-8, KRTAP2-1, KRTAP2-2, KRTAP2-3, KRTAP2-4, KRTAP20-1, KRTAP20-2, KRTAP20-3, KRTAP20-4, KRTAP21-1, KRTAP21-2, KRTAP21-3, KRTAP22-1, KRTAP22-2, KRTAP24-1, KRTAP25-1, KRTAP26-1, KRTAP27-1, KRTAP3-1, KRTAP3-2,
KRTAP3-3, KRTAP4-1, KRTAP4-11, KRTAP4-12, KRTAP4-2, KRTAP4-3, KRTAP4-4, KRTAP4-5, KRTAP4-6, KRTAP4-7, KRTAP4-8, KRTAP4-9, KRTAP5-1, KRTAP5-10, KRTAP5-11, KRTAP5-2, KRTAP5-3, KRTAP5-4, KRTAP5-5, KRTAP5-6, KRTAP5-7, KRTAP5-8, KRTAP5-9, KRTAP6-1, KRTAP6-2,
KRTAP6-3, KRTAP8-1, KRTAP9-2, KRTAP9-3, KRTAP9-4, KRTAP9-8, KRTAP9-9, KRTCAP2, KRTCAP3, KRTDAP, KSR1, KSR2, KTI12, KTN1, KXD1, KY, KYAT1, KYAT3, KYNU, L1CAM, L2HGDH, L3HYPDH, L3MBTL1, L3MBTL2, L3MBTL3,
L3MBTL4, LACRT, LACTB, LACTB2, LAD1, LAG3, LAGE3, LALBA, LAMA1, LAMA2, LAMA3, LAMA5, LAMB1, LAMB2, LAMB3, LAMB4, LAMC1, LAMC2, LAMC3, LAMP1, LAMP2, LAMP3, LAMP5, LAMTOR1, LAMTOR2,
LAMTOR3, LAMTOR4, LAMTOR5, LANCL1, LANCL2, LANCL3, LAP3, LAPTM4A, LAPTM4B, LAPTM5, LARGE1, LARGE2, LARP1, LARP1B, LARP4, LARP4B, LARP6, LARP7, LARS1, LARS2, LAS1L, LASP1, LAT, LATS1, LATS2,
LAX1, LAYN, LBH, LBP, LBR, LBX1, LCA5, LCAT, LCE2B, LCE3D, LCE6A, LCK, LCLAT1, LCMT1, LCMT2, LCN1, LCN15, LCN2, LCOR, LCORL, LCP1, LCP2, LDAF1, LDAH, LDB1,
LDB2, LDB3, LDHA, LDHAL6A, LDHAL6B, LDHB, LDHC, LDHD, LDLR, LDLRAD1, LDLRAD2, LDLRAD3, LDLRAD4, LDLRAP1, LDOC1, LEAP2, LECT2, LEF1, LEFTY1, LEFTY2, LEMD1, LEMD2, LEMD3, LEO1, LEP,
LEPR, LEPROT, LEPROTL1, LETM1, LETM2, LETMD1, LFNG, LGALS1, LGALS12, LGALS13, LGALS14, LGALS2, LGALS3, LGALS3BP, LGALS4, LGALS7, LGALS7B, LGALS8, LGALS9, LGALS9B, LGALS9C, LGALSL, LGI1, LGI2, LGI3,
LGI4, LGMN, LGR4, LGR5, LGR6, LGSN, LHB, LHCGR, LHFPL1, LHFPL2, LHFPL3, LHFPL5, LHFPL6, LHPP, LHX1, LHX2, LHX4, LHX6, LHX8, LHX9, LIAS, LIAT1, LIF, LIFR, LIG1,
LIG3, LIG4, LILRB1, LILRB2, LILRB3, LILRB4, LIM2, LIMA1, LIMCH1, LIMD1, LIMD2, LIME1, LIMK2, LIMS1, LIMS2, LIMS3, LIMS4, LIN28A, LIN37, LIN52, LIN54, LIN7A, LIN7B, LIN7C, LIN9,
LINC00862, LINC02691, LINC02903, LINC02905, LINC02912, LINC03122, LINGO1, LINGO2, LIPA, LIPC, LIPE, LIPF, LIPG, LIPH, LIPJ, LIPK, LIPM, LIPN, LIPT1, LITAF, LIX1, LLGL1, LLGL2, LLPH, LMAN1,
LMAN2, LMAN2L, LMBR1, LMBR1L, LMBRD1, LMBRD2, LMCD1, LMF1, LMF2, LMLN, LMNA, LMNB1, LMNB2, LMNTD1, LMNTD2, LMO1, LMO2, LMO3, LMO4, LMO7, LMOD1, LMOD2, LMOD3, LMTK1, LMTK2,
LMTK3, LNPEP, LNPK, LNX1, LNX2, LOC440335, LONP1, LONP2, LONRF1, LONRF2, LONRF3, LORICRIN, LOX, LOXHD1, LOXL1, LOXL2, LOXL3, LOXL4, LPA, LPAR1, LPAR2, LPAR3, LPAR4, LPAR5, LPAR6,
LPCAT1, LPCAT2, LPCAT3, LPCAT4, LPGAT1, LPIN1, LPIN2, LPL, LPO, LPP, LPXN, LRAT, LRATD2, LRBA, LRCH3, LRCH4, LRFN1, LRFN2, LRFN3, LRFN4, LRFN5, LRG1, LRGUK, LRIF1, LRIG1,
LRIG2, LRIT1, LRIT2, LRIT3, LRMDA, LRP1, LRP10, LRP11, LRP12, LRP2, LRP2BP, LRP3, LRP4, LRP5, LRP6, LRP8, LRPAP1, LRPPRC, LRR1, LRRC1, LRRC10, LRRC15, LRRC17, LRRC18, LRRC19,
LRRC24, LRRC25, LRRC26, LRRC32, LRRC37A, LRRC37A3, LRRC37B, LRRC38, LRRC3B, LRRC40, LRRC41, LRRC45, LRRC46, LRRC47, LRRC49, LRRC4B, LRRC4C, LRRC52, LRRC55, LRRC57, LRRC59, LRRC7, LRRC70, LRRC8A, LRRC8B,
LRRC8C, LRRC8D, LRRC8E, LRRCC1, LRRD1, LRRFIP1, LRRFIP2, LRRK2, LRRN1, LRRN2, LRRN3, LRRN4, LRRN4CL, LRRTM1, LRRTM2, LRRTM3, LRSAM1, LRTM1, LRTM2, LRTOMT, LRWD1, LSAMP, LSG1, LSM1, LSM10,
LSM11, LSM14A, LSM14B, LSM3, LSM4, LSM5, LSM6, LSMEM1, LSP1, LSR, LSS, LTA, LTA4H, LTAP1, LTB, LTB4R, LTBP1, LTBP3, LTBP4, LTBR, LTC4S, LTF, LTK, LTN1, LTV1,
LUC7L, LUC7L2, LUC7L3, LUM, LURAP1, LUZP1, LUZP2, LUZP4, LXN, LY6D, LY6E, LY6H, LY6K, LY75, LY86, LY9, LY96, LYAR, LYG1, LYL1, LYN, LYNX1, LYPD1, LYPD2, LYPD3,
LYPD4, LYPD5, LYPD6, LYPD6B, LYPLA1, LYPLA2, LYPLAL1, LYRM1, LYRM2, LYRM4, LYRM7, LYSET, LYSMD3, LYSMD4, LYST, LYVE1, LYZ, LYZL1, LYZL2, LYZL4, LYZL6, LZIC, LZTFL1, LZTR1, LZTS1,
LZTS2, M1AP, M6PR, MAB21L1, MAB21L2, MACC1, MACF1, MACIR, MACO1, MACROD1, MACROD2, MACROH2A1, MACROH2A2, MAD1L1, MAD2L1, MAD2L1BP, MAD2L2, MADCAM1, MADD, MAEA, MAEL, MAF, MAF1, MAFB, MAFF,
MAFG, MAFK, MAG, MAGEA1, MAGEA10, MAGEA11, MAGEA2, MAGEA2B, MAGEA3, MAGEB18, MAGED1, MAGED2, MAGEE1, MAGEF1, MAGEH1, MAGEL2, MAGI1, MAGI2, MAGI3, MAGOH, MAGOHB, MAGT1, MAIP1, MAK, MAK16,
MAL, MALL, MALSU1, MALT1, MAMDC2, MAMDC4, MAML2, MAML3, MAMLD1, MAMSTR, MAN1A1, MAN1A2, MAN1B1, MAN1C1, MAN2A1, MAN2A2, MAN2B1, MAN2B2, MAN2C1, MANBA, MANBAL, MANEA, MANEAL, MANF, MANSC1,
MAOA, MAOB, MAP10, MAP1A, MAP1B, MAP1LC3A, MAP1LC3B, MAP1LC3B2, MAP1S, MAP2, MAP2K1, MAP2K2, MAP2K3, MAP2K4, MAP2K5, MAP2K6, MAP2K7, MAP3K1, MAP3K10, MAP3K11, MAP3K12, MAP3K13, MAP3K15, MAP3K19, MAP3K2,
MAP3K3, MAP3K4, MAP3K5, MAP3K6, MAP3K7, MAP3K7CL, MAP3K8, MAP3K9, MAP4, MAP4K2, MAP4K3, MAP4K4, MAP4K5, MAP6, MAP6D1, MAP7, MAP7D1, MAP7D2, MAP7D3, MAP9, MAPDA, MAPK1, MAPK10, MAPK11, MAPK12,
MAPK13, MAPK14, MAPK15, MAPK3, MAPK6, MAPK7, MAPK8, MAPK8IP1, MAPK8IP2, MAPK8IP3, MAPK9, MAPKAP1, MAPKAPK3, MAPKAPK5, MAPKBP1, MAPRE1, MAPRE2, MAPRE3, MAPT, MARCHF1, MARCHF10, MARCHF2, MARCHF3, MARCHF4, MARCHF5,
MARCHF6, MARCHF7, MARCHF8, MARCHF9, MARCKS, MARCKSL1, MARCO, MARF1, MARK2, MARK3, MARK4, MARS1, MARS2, MARVELD1, MARVELD2, MARVELD3, MASP1, MASP2, MAST1, MAST2, MAST3, MAST4, MASTL, MAT1A, MAT2A,
MAT2B, MATK, MATN1, MATN2, MATN3, MATN4, MATR3, MAU2, MAVS, MAX, MAZ, MB, MB21D2, MBD1, MBD2, MBD3, MBD4, MBD5, MBD6, MBIP, MBL2, MBLAC1, MBLAC2, MBNL1, MBNL2,
MBNL3, MBOAT1, MBOAT2, MBP, MBTD1, MBTPS1, MBTPS2, MC1R, MC2R, MC4R, MC5R, MCAM, MCAT, MCC, MCCC1, MCCC2, MCEE, MCEMP1, MCF2, MCF2L, MCF2L2, MCFD2, MCHR1, MCHR2, MCL1,
MCM10, MCM2, MCM3, MCM3AP, MCM4, MCM5, MCM6, MCM7, MCM8, MCM9, MCMBP, MCMDC2, MCOLN1, MCOLN2, MCOLN3, MCPH1, MCRS1, MCTP1, MCTP2, MCTS1, MCU, MCUB, MCUR1, MDFI, MDGA1,
MDGA2, MDH1, MDH1B, MDK, MDM2, MDM4, MDN1, MDP1, ME1, ME2, ME3, MEA1, MEAF6, MEAK7, MECOM, MECP2, MECR, MED1, MED10, MED11, MED12, MED12L, MED13, MED13L, MED14,
MED15, MED17, MED18, MED19, MED20, MED21, MED22, MED23, MED24, MED25, MED26, MED28, MED29, MED30, MED31, MED4, MED6, MED7, MED8, MED9, MEDAG, MEF2A, MEF2B, MEF2C, MEF2D,
MEFV, MEGF10, MEGF11, MEGF6, MEGF8, MEGF9, MEI1, MEIOB, MEIS1, MEIS2, MEIS3, MELK, MELTF, MEMO1, MEN1, MEOX1, MEOX2, MEP1A, MEP1B, MEPCE, MEPE, MERTK, MESD, MESP1, MET,
METAP1, METAP1D, METAP2, METRN, METRNL, METTL1, METTL13, METTL14, METTL15, METTL16, METTL17, METTL18, METTL21A, METTL22, METTL23, METTL24, METTL25, METTL25B, METTL2A, METTL2B, METTL3, METTL4, METTL5, METTL6, METTL8,
MEX3B, MEX3C, MEX3D, MFAP1, MFAP2, MFAP3, MFAP3L, MFAP4, MFAP5, MFF, MFGE8, MFN1, MFN2, MFNG, MFRP, MFSD1, MFSD11, MFSD12, MFSD2A, MFSD2B, MFSD6, MFSD6L, MFSD8, MGA, MGAM,
MGARP, MGAT1, MGAT2, MGAT3, MGAT4A, MGAT4B, MGAT4C, MGAT5, MGAT5B, MGLL, MGME1, MGMT, MGP, MGRN1, MGST1, MGST2, MGST3, MIA, MIA2, MIA3, MIB1, MIB2, MICAL1, MICAL2, MICAL3,
MICALL1, MICALL2, MICB, MICOS10, MICOS13, MICU1, MICU2, MICU3, MID1, MID1IP1, MID2, MIDEAS, MIDN, MIEF1, MIEF2, MIEN1, MIER1, MIER2, MIER3, MIF, MIF4GD, MIGA1, MIGA2, MIMS2, MINAR1,
MINDY1, MINDY2, MINDY3, MINK1, MINPP1, MIOS, MIOX, MIP, MIPEP, MIPOL1, MIR9-1HG, MIS18A, MIS18BP1, MISO1, MISP, MITD1, MITF, MIXL1, MKKS, MKLN1, MKNK1, MKNK2, MKRN1, MKRN2, MKRN3,
MKS1, MKX, MLANA, MLC1, MLEC, MLF1, MLF2, MLH1, MLH3, MLIP, MLL4_HUMAN, MLLT10, MLLT11, MLLT3, MLLT6, MLN, MLNR, MLPH, MLST8, MLX, MLXIP, MLYCD, MMAA, MMAB, MMACHC,
MMADHC, MMD, MMD2, MME, MMGT1, MMP1, MMP10, MMP11, MMP13, MMP14, MMP15, MMP16, MMP19, MMP2, MMP20, MMP21, MMP23B, MMP24, MMP26, MMP28, MMP3, MMP7, MMP8, MMP9, MMRN1,
MMRN2, MMS19, MMS22L, MMUT, MN1, MNAT1, MND1, MNDA, MNMIP1, MNS1, MNT, MNX1, MOAP1, MOB1A, MOB1B, MOB2, MOB3A, MOB3B, MOB3C, MOB4, MOBP, MOCOS, MOCS1, MOCS2, MOCS3,
MOG, MOGAT1, MOGAT2, MOGS, MOK, MON1A, MON1B, MON2, MORC1, MORC2, MORC3, MORC4, MORF4L1, MORF4L2, MORN3, MOS, MOSPD1, MOSPD2, MOSPD3, MOV10, MOV10L1, MOXD1, MPC1, MPC2, MPDU1
